# Substance Use Disorders

Organism: Homo sapiens
Source: DisGeNET, all sources
Class: Mental or Behavioral Dysfunction

Score 0.3 or more (116):
DRD2, SLC6A4, CNR1, CDH13, FAAH, TPH2, GRM7, NPY, OPRM1, ADARB2, ATP1B1, CFTR, CHRM2, CHRNA5, CYP2D6, DDX1, DNAH8, DOCK1, DSCAM, EHHADH, ETV6, FHIT, GRIA4, GRIK2, GRM5,
INSR, AFF3, ABLIM1, MSRA, MYO6, NRCAM, OPRD1, PBX1, PDE1C, PMAIP1, PRKCE, PRKCH, QSOX1, RAD51B, SLC10A2, SLC22A3, EIPR1, CSRP3, BCAR3, MKNK1, PRPF4, PIWIL1, NRXN3, AKAP7, CXCL14,
CHD1L, SLK, FARP1, PATJ, ABCC4, KLF12, PLA2R1, LIMCH1, SAMD4A, XPO6, FKBP15, SYNE1, RHBDD3, TIAM2, FAM184B, CTNNA3, CD274, NME7, POLR1D, SLC45A2, MPC1, CHCHD3, APPL2, CCDC91, PACS1,
FRMD4A, WDR11, PARVA, MYO5C, TENM2, GBA3, XYLT1, CSMD1, CDCP1, PCDH15, FAM184A, ZNF385D, TTC21B, THSD4, SEMA6D, CSRNP3, ZNF606, FHOD3, COLEC12, LRMDA, RTL6, HYCC1, AGBL4, ZNF804A, CADPS2,
SLC2A13, XKR4, CSMD3, ANO4, BPIFA2, MACROD2, MPP7, SPMIP5, LDLRAD3, OR51E1, C19orf18, ZNF366, CERS6, HSPA12A, TMPRSS7, C5orf63

Score below 0.1, mostly text-mined (102):
HCRT, SLC6A3, WASF1, WASF2, COMT, COPE, BDNF, DRD4, HTR1B, MAOA, OPRK1, CALM1, CALM2, CALM3, DRD3, FKBP5, HTR2A, KRT7, LEP, MET, PTPRF, TAL1, THAS, PICALM, SNAP91,
SCLY, ADRA1A, ADRA2B, AGRP, ALB, ALDH1A1, AVPR1A, OPN1SW, BRS3, CAD, CHRNA4, CHRNB4, CNR2, CRH, CRP, CSN1S1, DBH, DPYSL2, EDNRA, EPRS1, FGF2, GCG, GLP1R, GOT2, GPR42,
NR3C1, GRM1, GRM2, HAL, HIVEP2, HTR1A, HTR5A, IL6, IL10, INSRR, LTBP3, NGF, CFP, POMC, WNK3, SFSWAP, SSTR4, STAR, TLR4, VEGFA, GHS, BAS, ARTN, LPAR2, BAG3,
CLOCK, ATP2C2, NDRG1, CXCR6, DURS1, LYVE1, MGLL, NBEAL2, ARC, ADGRL3, SOSTDC1, CNTNAP2, DISC1, REM1, ITSN2, NDE1, CCAR1, ALLC, ACKR3, CLMP, DTNBP1, MORN4, OSR1, RSS, MIR183,
MIR96, MIR495

UMLS: C0038586
